acetyl-CoA synthetase activity
Danio rerio, Gene Ontology annotations

Catalysis of the reaction: acetate + ATP + CoA = acetyl-CoA + AMP + diphosphate.

Identifier: GO:0003987
Synonyms: acetate-CoA ligase activity; acetyl-coenzyme A synthetase activity
Parent terms: is a CoA-ligase activity
Aspect: molecular function
Evidence codes: IBA biological aspect of ancestor; IEA electronic annotation

Genes annotated directly (4):
- acss1 (acyl-CoA synthetase short chain family member 1): enables, IEA; IBA
- acss2 (acyl-CoA synthetase short chain family member 2): enables, IEA; IBA
- acss2l (acyl-CoA synthetase short chain family member 2 like): enables, IEA; IBA
- acss3 (acyl-CoA synthetase short chain family member 3): enables, IEA
